Relations of Homo sapiens PCDHAC2 in curated interaction databases, through Pathway Commons

PCDHAC2 interacts with ABCC10 (IntAct/BioGRID) [PMID 28514442]; BTN2A2 (IntAct/BioGRID) [PMID 28514442, 33961781]; C2CD2L (IntAct/BioGRID) [PMID 28514442, 33961781]; CDC20 (IntAct/BioGRID) [PMID 28514442, 33961781]; CGRRF1 (IntAct/BioGRID) [PMID 28514442, 33961781]; DAG1 (IntAct/BioGRID) [PMID 28514442, 33961781]; DAGLB (IntAct/BioGRID) [PMID 28514442, 33961781]; DHRS7 (IntAct/BioGRID) [PMID 28514442, 33961781]; EDA (IntAct/BioGRID) [PMID 28514442, 33961781]; EPHB4 (IntAct/BioGRID) [PMID 28514442, 33961781]; ETNK1 (BioGRID) [PMID 33961781]; FAM131B (BioGRID) [PMID 28514442, 33961781]; FRMD5 (IntAct/BioGRID) [PMID 28514442, 33961781]; GHDC (IntAct/BioGRID) [PMID 28514442]; HDLBP (BioGRID) [PMID 36244648]; HMOX1 (IntAct/BioGRID) [PMID 28514442, 33961781]; KCNJ11 (IntAct/BioGRID) [PMID 28514442, 33961781]; LAPTM4B (IntAct/BioGRID) [PMID 28514442, 33961781]; LMBR1 (IntAct/BioGRID) [PMID 28514442]; LSR (IntAct/BioGRID) [PMID 28514442, 33961781]; MACO1 (IntAct/BioGRID) [PMID 28514442, 33961781]; NUS1 (IntAct/BioGRID) [PMID 28514442]; PALS1 (IntAct/BioGRID) [PMID 28514442, 33961781]; PATJ (IntAct/BioGRID) [PMID 28514442, 33961781]; PCDHA11 (BioGRID) [PMID 33961781].
PCDHAC2 interacts with PCDHA8 (BioGRID) [PMID 33961781]; PCDHA9 (BioGRID) [PMID 33961781]; PCDHB3 (BioGRID) [PMID 33961781]; PCNX3 (IntAct/BioGRID) [PMID 28514442]; PDE3B (IntAct/BioGRID) [PMID 28514442, 33961781]; PDZD8 (IntAct/BioGRID) [PMID 28514442, 33961781]; PIGQ (IntAct/BioGRID) [PMID 28514442, 33961781]; RAB23 (IntAct/BioGRID) [PMID 28514442, 33961781]; RAB6B (IntAct/BioGRID) [PMID 28514442, 33961781]; RAD54L2 (IntAct/BioGRID) [PMID 28514442, 33961781]; RAF1 (BioGRID) [PMID 36244648]; RPL23 (IntAct/BioGRID) [PMID 28514442, 33961781]; SLC39A6 (BioGRID) [PMID 33961781]; SMPD2 (IntAct/BioGRID) [PMID 28514442, 33961781]; ST7 (IntAct/BioGRID) [PMID 28514442, 33961781]; SYNGR2 (IntAct/BioGRID) [PMID 28514442, 33961781]; TMEM223 (IntAct/BioGRID) [PMID 28514442, 33961781]; TMEM258 (IntAct/BioGRID) [PMID 28514442, 33961781]; ZDHHC18 (IntAct/BioGRID) [PMID 28514442, 33961781].